Gene set: prominosome
Species: Homo sapiens
Database: Harmonizome dataset GO Cellular Component Annotations 2015
Description: An extracellular membrane-bounded vesicle that contains prominin proteins (in mouse Prom1/CD33 or Prom2) and are found in body fluids including ventricular fluid, saliva, urine and seminal fluid. In the ventricular fluid of the developing mouse brain two major classes of these particles have been observed (P2 particles of 500-1000 nm and P4 particles of 50-80 nm) which likely originate from microvilli, primary cilia and/or the midbody of neuroepithelial cells. The physiological role is not known. (Gene Ontology, GO_0071914)
Link: http://amigo.geneontology.org/amigo/term/GO:0071914
Set type: cellular component

Genes (1):
- PROM2 (prominin 2)
